immunodeficiency 48
Danio rerio, Alliance of Genome Resources disease annotations

A T cell deficiency characterized by a selective T cell defect where circulating T cells exclusively express CD4, CD3, and T-cell receptor-alpha/beta and not CD8 on their surfaces that has material basis in homozygous or compound heterozygous mutation in the ZAP70 gene on chromosome 2q11.2.

Identifier: DOID:0111943
Synonyms: combined immunodeficiency due to ZAP70 deficiency; IMD48; selective T-cell defect; STCD; ZAP70-related SCID; ZAP70-related severe combined immunodeficiency
Parent terms: is a autosomal recessive disease; is a T cell deficiency; is a severe combined immunodeficiency
Evidence codes: IEA electronic annotation

Associated genes (1):
- zap70 (zeta chain of T cell receptor associated protein kinase 70): implicated via orthology, IEA based on ZAP70 (Hsa)
